Organism: Homo sapiens
Source: Harmonizome dataset Sanger Dependency Map Cancer Cell Line Proteomics
Set type: cell line
Association: gene-cell line associations by differential expression of genes across cell lines
Measurement: protein expression by mass spectrometry

Higher abundance (100):
- AAK1 (AP2 associated kinase 1)
- ADA (adenosine deaminase)
- ALYREF (Aly/REF export factor)
- ARGLU1 (arginine and glutamate rich 1)
- ARHGAP15 (Rho GTPase activating protein 15)
- ARHGEF1 (Rho guanine nucleotide exchange factor 1)
- ARHGEF12 (Rho guanine nucleotide exchange factor 12)
- ARID1A (AT-rich interaction domain 1A)
- BACC1 (BPTF associated chromatin complex component 1)
- C1orf174 (chromosome 1 open reading frame 174)
- CBFB (core-binding factor subunit beta)
- CD1B (CD1b molecule)
- CD38 (CD38 molecule)
- CD99 (CD99 molecule (Xg blood group))
- CDK4 (cyclin dependent kinase 4)
- CDK6 (cyclin dependent kinase 6)
- CGGBP1 (CGG triplet repeat binding protein 1)
- COQ6 (coenzyme Q6, monooxygenase)
- CPQ (carboxypeptidase Q)
- DCK (deoxycytidine kinase)
- DHPS (deoxyhypusine synthase)
- DPF2 (double PHD fingers 2)
- DR1 (down-regulator of transcription 1)
- DRAP1 (DR1 associated protein 1)
- ELF1 (E74 like ETS transcription factor 1)
- EVL (Enah/Vasp-like)
- EWSR1 (EWS RNA binding protein 1)
- EXOC6B (exocyst complex component 6B)
- FTO (FTO alpha-ketoglutarate dependent dioxygenase)
- GATAD2B (GATA zinc finger domain containing 2B)
- GINS3 (GINS complex subunit 3)
- GINS4 (GINS complex subunit 4)
- GMEB2 (glucocorticoid modulatory element binding protein 2)
- GPKOW (G-patch domain and KOW motifs)
- GTF2A2 (general transcription factor IIA subunit 2)
- HAUS5 (HAUS augmin like complex subunit 5)
- HDAC4 (histone deacetylase 4)
- HESX1 (HESX homeobox 1)
- HNRNPD (heterogeneous nuclear ribonucleoprotein D)
- INCENP (inner centromere protein)
- IQGAP3 (IQ motif containing GTPase activating protein 3)
- KIF11 (kinesin family member 11)
- KIF2A (kinesin family member 2A)
- LIG1 (DNA ligase 1)
- LIN54 (lin-54 DREAM MuvB core complex component)
- LRRC20 (leucine rich repeat containing 20)
- LSM6 (LSM6 homolog, U6 small nuclear RNA and mRNA degradation associated)
- LSM7 (LSM7 homolog, U6 small nuclear RNA and mRNA degradation associated)
- MAX (MYC associated transcriptional regulator X)
- MTA2 (metastasis associated 1 family member 2)
- NCOA5 (nuclear receptor coactivator 5)
- NCOA7 (nuclear receptor coactivator 7)
- NIBAN2 (niban apoptosis regulator 2)
- NRF1 (nuclear respiratory factor 1)
- ORC6 (origin recognition complex subunit 6)
- PALS1 (protein associated with LIN7 1, MAGUK p55 family member)
- PCNA (proliferating cell nuclear antigen)
- PCYT1B (phosphate cytidylyltransferase 1B, choline)
- PDS5A (PDS5 cohesin associated factor A)
- PHF5A (PHD finger protein 5A)
- PLCB3 (phospholipase C beta 3)
- PNRC1 (proline rich nuclear receptor coactivator 1)
- POLR2A (RNA polymerase II subunit A)
- POLR2C (RNA polymerase II subunit C)
- POMP (proteasome maturation protein)
- PSMB3 (proteasome 20S subunit beta 3)
- PTP4A1 (protein tyrosine phosphatase 4A1)
- PTP4A2 (protein tyrosine phosphatase 4A2)
- PTPRF (protein tyrosine phosphatase receptor type F)
- RAD21 (RAD21 cohesin complex component)
- RAP1GDS1 (Rap1 GTPase-GDP dissociation stimulator 1)
- RBM39 (RNA binding motif protein 39)
- RBM8A (RNA binding motif protein 8A)
- REPIN1 (replication initiator 1)
- RFC2 (replication factor C subunit 2)
- RFC4 (replication factor C subunit 4)
- RGS10 (regulator of G protein signaling 10)
- RNASEH2A (ribonuclease H2 subunit A)
- RNASEH2B (ribonuclease H2 subunit B)
- RNASEH2C (ribonuclease H2 subunit C)
- RUNX1 (RUNX family transcription factor 1)
- SERPINE1 (serpin family E member 1)
- SF3A3 (splicing factor 3a subunit 3)
- SHROOM3 (shroom family member 3)
- SMARCB1 (SWI/SNF related BAF chromatin remodeling complex subunit B1)
- SMC4 (structural maintenance of chromosomes 4)
- SREK1 (splicing regulatory glutamic acid and lysine rich protein 1)
- SRPK2 (SRSF protein kinase 2)
- SSNA1 (SS nuclear autoantigen 1)
- STMN2 (stathmin 2)
- SURF2 (surfeit 2)
- TERF2IP (TERF2 interacting protein)
- TMPO (thymopoietin)
- TMSB4X (thymosin beta 4 X-linked)
- UBE2A (ubiquitin conjugating enzyme E2 A)
- UBE2L6 (ubiquitin conjugating enzyme E2 L6)
- UGP2 (UDP-glucose pyrophosphorylase 2)
- ZC3HAV1L (ZC3HAV1 like)
- ZNF22 (zinc finger protein 22)
- ZRANB2 (zinc finger RANBP2-type containing 2)

Lower abundance (98):
- ITSN1 (intersectin 1)
- PPIB (peptidylprolyl isomerase B)
- MRPL13 (mitochondrial ribosomal protein L13)
- UQCRQ (ubiquinol-cytochrome c reductase complex III subunit VII)
- DDX56 (DEAD-box helicase 56)
- AUP1 (AUP1 lipid droplet regulating VLDL assembly factor)
- TOMM22 (translocase of outer mitochondrial membrane 22)
- NOL6 (nucleolar protein 6)
- MRPL19 (mitochondrial ribosomal protein L19)
- CAMK2D (calcium/calmodulin dependent protein kinase II delta)
- MYOZ2 (myozenin 2)
- DCAF13 (DDB1 and CUL4 associated factor 13)
- EXOSC2 (exosome component 2)
- PLP2 (proteolipid protein 2)
- POR (cytochrome p450 oxidoreductase)
- CYC1 (cytochrome c1)
- LOC105373961
- HSP90B1 (heat shock protein 90 beta family member 1)
- CARS2 (cysteinyl-tRNA synthetase 2, mitochondrial)
- PNO1 (partner of NOB1 homolog)
- PIK3C2B (phosphatidylinositol-4-phosphate 3-kinase catalytic subunit type 2 beta)
- AK2 (adenylate kinase 2)
- GTPBP10 (GTP binding protein 10)
- CALHM2 (calcium homeostasis modulator family member 2)
- OSBPL3 (oxysterol binding protein like 3)
- SDAD1 (SDA1 domain containing 1)
- FAM193B (family with sequence similarity 193 member B)
- FLOT2 (flotillin 2)
- ANXA2 (annexin A2)
- COQ3 (coenzyme Q3, methyltransferase)
- LOC105373349 (uncharacterized LOC105373349)
- CD46 (CD46 molecule)
- FASTKD4 (FASTK mitochondrial RNA regulator 4)
- ANKRD54 (ankyrin repeat domain 54)
- IER3IP1 (immediate early response 3 interacting protein 1)
- CTNND1 (catenin delta 1)
- WDR76 (WD repeat domain 76)
- ATP6V0D1 (ATPase H+ transporting V0 subunit d1)
- FUNDC2 (FUN14 domain containing 2)
- TRUB1 (TruB pseudouridine synthase family member 1)
- PYCR2 (pyrroline-5-carboxylate reductase 2)
- MRPL38 (mitochondrial ribosomal protein L38)
- BMS1 (BMS1 ribosome biogenesis factor)
- TOR1AIP2 (torsin 1A interacting protein 2)
- PTGES2 (prostaglandin E synthase 2)
- DHX37 (DEAH-box helicase 37)
- CS (citrate synthase)
- ETFDH (electron transfer flavoprotein dehydrogenase)
- NOC2L (NOC2 like nucleolar associated transcriptional repressor)
- COQ7 (coenzyme Q7, hydroxylase)
- TGOLN2 (trans-golgi network protein 2)
- NCK2 (NCK adaptor protein 2)
- MRPL32 (mitochondrial ribosomal protein L32)
- OR7E7P (olfactory receptor family 7 subfamily E member 7 pseudogene)
- MRPL47 (mitochondrial ribosomal protein L47)
- MRPL21 (mitochondrial ribosomal protein L21)
- PTAR1 (protein prenyltransferase alpha subunit repeat containing 1)
- IGHVII-60-1 (immunoglobulin heavy variable (II)-60-1 (pseudogene))
- NCLN (nicalin)
- RAB1A (RAB1A, member RAS oncogene family)
- TRAP1 (TNF receptor associated protein 1)
- NDUFB3 (NADH:ubiquinone oxidoreductase subunit B3)
- CHGA (chromogranin A)
- ACOX1 (acyl-CoA oxidase 1)
- ZYX (zyxin)
- HSPA5 (heat shock protein family A (Hsp70) member 5)
- PRRC1 (proline rich coiled-coil 1)
- XYLT2 (xylosyltransferase 2)
- CLCC1 (chloride channel CLIC like 1)
- CDK5RAP1 (CDK5RAP1 mitochondrial tRNA methylthiotransferase)
- LAMC1 (laminin subunit gamma 1)
- MRPS30 (mitochondrial ribosomal protein S30)
- LRPAP1 (LDL receptor related protein associated protein 1)
- PITX1 (paired like homeodomain 1)
- GOLGA2 (golgin A2)
- HACD3 (3-hydroxyacyl-CoA dehydratase 3)
- TP53BP2 (tumor protein p53 binding protein 2)
- KIAA2013 (KIAA2013)
- LOC440792
- MYOF (myoferlin)
- SUSD5 (sushi domain containing 5)
- FLOT1 (flotillin 1)
- TXN2 (thioredoxin 2)
- POLR3K (RNA polymerase III subunit K)
- ALDH1B1 (aldehyde dehydrogenase 1 family member B1)
- HOMER3 (homer scaffold protein 3)
- PCYOX1 (prenylcysteine oxidase 1)
- LOC100129636
- NUCB1 (nucleobindin 1)
- AXL (AXL receptor tyrosine kinase)
- ARL1 (ARF like GTPase 1)
- UQCRC1 (ubiquinol-cytochrome c reductase core protein 1)
- NDUFB6 (NADH:ubiquinone oxidoreductase subunit B6)
- IBA57 (iron-sulfur cluster assembly factor IBA57)
- MTPAP (mitochondrial poly(A) polymerase)
- GOLGB1 (golgin B1)
- SEC61B (SEC61 translocon subunit beta)
- NCOR2 (nuclear receptor corepressor 2)

Gene set: DND-41
cell line derived from T-Lymphoblastic Leukemia Tumour (Cell Model Passports, SIDM00946)
Link: https://cellmodelpassports.sanger.ac.uk/passports/SIDM00946
